Organism: Saccharomyces cerevisiae S288C
Source: Saccharomyces Genome Database phenotype annotations

Genes whose perturbation gives this phenotype (1):
- SUL1 (sulfate permease): null, classical genetics, mutant displays slow growth with sodium sulfate as sole sulfur source PMID:9055073

Phenotype: utilization of sulfur source: decreased (sodium sulfate)
Parent terms: is a utilization of sulfur source: decreased
